Gene set: r7 basal plate
Species: Mus musculus
Database: Enrichr library Allen Brain Atlas
Set type: genes expressed above or below the brain average in a brain structure
Resource: http://www.brain-map.org/

Up-regulated or higher (301):
Fam170a Wdr45 Pask St8sia4 H3c8 Traf3 Casp8ap2 Tmem17 Mrgpre Slc10a5 Palb2 Slc6a18 Pla2g4a Slc6a19 SLCO6A1 Fggy Gtf3a Gpr139 Zdhhc21 C16ORF78 Tmc1 Rnf222 Hlx Ncoa4 Slamf1
Or13a1 Papss2 Aqp5 Tmem54 Zfp503 TAS2R7 Myl12b Gabra6 Gigyf2 Rnf151 Edem1 Heatr5a Or2c1 Tigd4 Dsc2 Runx1 Avl9 Gphb5 Acot8 Iho1 Slc25a47 Zbtb6 Tjp3 Parvb Armcx5
Mos Or10j5 Nsun6 Plxna3 Tssc4 Avpr1a Awat1 Tut4 Ctrl Taar6 Pkdrej Cd300lg Gpx7 Irgm1 Prss35 Zfp618 Rnf115 Dpysl4 Vwa5b1 Ccdc61 Ppp1r14b Pycr2 Wdr72 Rbm4b Folr2
Ucp3 Hilpda Vac14 Cabyr Ccr4 Impg1 Gpr45 Sncg Myh7 Mki67 Nox1 Arhgap42 Otos Pdss2 Abcc2 Klhl8 Stx19 Sema3b Birc3 Nfam1 Abtb2 Tex13b Xpnpep2 Nup62 Lrriq4
Zcwpw1 Exog ERVFRD-1 Serpina11 Dmrta1 Ccdc34 Slc50a1 Gbx2 Vars1 Ddx11 Btd Apcs Gpr82 Or52d1 Dapl1 Spats1 C10ORF11 Gcnt3 Hcrtr1 Barhl1 Tex28 Ttc34 Pot1a Wnt2b Taf1d
Ofd1 Ldlr Nr0b2 Aicda Pcnx3 Rfx6 Thtpa Nr1h3 Ccs Upk1b Agpat3 Gramd2b Gngt1 Irf7 Dnajb7 Kcnj8 Hmx1 Trpv1 Arhgap28 Pou4f3 Tmco1 Spon2 Ppp1r27 Dcaf4 Mbtps2
Mast4 Ehmt1 Med8 Ubqln3 Frg1 Dytn H1f8 Pcdhga2 Hpx Frrs1 TAS2R4 Adamts6 Fbxw8 Angptl1 Il10ra Adamts10 Mcm6 Abhd10 Dnase1 Nhlrc2 Spn Fmn1 Or1d2 Lmx1b Cradd
Msto1 Zfp341 Cox16 Or2t6 Atp1b4 Oasl2 Lcn9 Prpsap1 Hcrtr2 Syce2 Gpr183 KIAA1324L Pou4f1 Lsm14b Thada Slc25a31 Ddb2 Prodh2 Fgf15 Asb14 Zfx Rnf7 Ano2 Prr9 Hoxd10
Pfkfb1 Ly86 Igf1 Lysmd3 Mpp4 Tnni3 Dnajc5b Setbp1 Krtap15-1 Snx22 Umodl1 Thumpd2 Lad1 Aif1 Ly6g6d C16ORF13 Plac8 Saxo1 Rufy4 Slc2a4 Egf Foxa3 Lrp2bp Klhl25 Bdkrb2
Grem2 Snx6 Gemin5 Myom3 Slc1a7 Tnnt2 Mapk12 C8ORF74 Tmc4 Acad8 Colec11 Muc20 C10ORF62 Pigf Ocm Lrrc8a Tmprss7 Or4q3 Kiss1 Parp16 Ciao2a Wbp2nl Enkur Tnni3k Xcl1
Tceal7 Baz2b Prrg4 Mall Or51d1 Irak3 Gfra3 Tshb Cxcr1 Ggct ZNF208 Ptpn18 Tph2 Fbxo17 Sgpp1 Cndp1 Gpha2 Psma8 Tshz2 Olig3 Rasgrp3 Agr2 Engase Hdac10 Gba1
Il12rb1 Ckap2l Rap2c Irak1bp1 Pdcl3 Kcng2 Tcfl5 Spint4 Gnpnat1 Or10c1 Lyg2 Fhit Tbx15 TAS2R41 Alx1 Elf4 Grin3b Frs3 Ephb4 Msgn1 Klhl15 Paqr8 Clybl Fam170b Hmmr
Pop7

Down-regulated or lower (300):
Abhd13, Acot2, Agbl3, Agbl5, Agxt, Ahsa1, Alas1, Alk, Amotl2, Araf, Arhgap45, Arhgdib, Armc1, Armc5, Asrgl1, Atat1, Atp6v1c1, Atp6v1e2, Atxn2l, Banp, Baz1b, Bcap29, Bcl9, Bclaf1, Bicdl2,
Bptf, C11ORF30, C1qa, C1qc, C2cd2l, C4ORF29, C9ORF78, Cadm1, Card6, Cbx4, Ccnb3, Ccnl2, Cd200r1l, Cd37, Cd38, Cd47, Cdc42bpa, Cdk5r2, Cdk7, Cdx1, Celf2, Celf3, Chd3, Chrnd, Cilk1,
Cirbp, Clk4, Cnnm4, Copb1, Cpox, Cpt1b, Ctps2, Ctsa, Ctsh, Ctu1, Dctn5, Ddx41, Dgat2, Dlk2, Dlx3, Dnaaf4, Dtx4, E2f1, Efna2, Eif2ak2, Eif4ebp1, Eng, Ereg, Errfi1, Esco1,
FAHD2B, Fam133b, Fam20a, Fam32a, Fbh1, Fbxo22, Fbxo4, Fgf3, Fgfbp1, Fkbp15, Flot1, Fmod, Frmd8, Fubp1, FUT10, Fxn, Gapdh, Gas7, Gatd1, Gdf6, Gdpd2, Gga1, Galt, Gja1, Gjc1,
Glipr1l2, Gnb4, Gpr162, Grin2b, Hdhd5, Hhex, Hipk1, Hmg20a, Hmgn1, Hnrnpu, Hvcn1, Icos, Iffo2, Igfbp5, Igfbpl1, Il10, Il31ra, Irx3, Itm2c, Itpr1, Kalrn, Kcnip3, Kcnj9, Kcnk16, Kcnk18,
Kctd11, Kif24, Klc3, Ky, Lactb2, Lancl1, Leng8, Lilra5, Lrrc4b, Lsm11, Ltbp4, Malt1, Man2c1, Mark3, Mat2a, Matr3, Mccc2, Med29, Mef2d, Mettl25b, METTL2A, Mlf2, Mlph, Mon1b, Mospd2,
Mpp3, Mprip, Mpv17l2, Mrc1, Mri1, Mrpl2, Psap, Mtfr1, Myt1l, Naa35, Narf, Ncln, Ndufb11, Nedd4l, Neu3, Ngef, Nherf1, Nme6, Nnat, Npepps, Npr2, Nr1i2, Ntn1, Nudt2, Nxph3,
Olah, Optc, OR13C8, Osbp2, P3h3, P3h4, Pabir1, Pank3, Parp8, Pax1, Pcgf2, Pdxp, Pdzd4, Per2, Pes1, Phc1, Phf1, Phf14, Pigs, Plat, Plcd3, Plec, Pogk, Pole, Polr2d,
Ppic, Ppp1r17, Ppp6r2, Pkd1, Prkg1, Prm3, Prpf19, Prrc2a, Psmc3ip, Ptk2, Qrfpr, Rab11b, Rac1, Rangap1, Rapgefl1, Rbm34, Rbm8a, Rc3h1, Rdh16, Rev1, Rfwd3, Rfx4, Rnase13, Rnf122, Rnf25,
Rnf5, Rpl21, Rrs1, Rsl24d1, Rtbdn, Runx2, S100a8, Scn5a, Sdc3, Sebox, Sema3f, Sfpq, Sh3rf2, Shisa7, Siglec1, Sike1, Sirt6, Six2, Slc10a2, Slc12a9, Slc16a11, Slc17a9, Slc25a23, Slc27a1, Slc2a9,
Slc30a2, Slc46a2, Slc7a11, Smyd5, Snx18, Sobp, Spon1, St6gal1, St8sia2, Stk11, Stk16, Sugp2, Svbp, Syne1, Syngap1, Sys1, Syt1, Syt6, Tent5b, Tia1, Tmc8, Tmeff2, Tmem132a, Tmem150a, Tmem59l,
Tmem86a, Tmie, Tnrc6b, Tpm3, Tpsg1, Trank1, Tril, Trp53i11, Ttyh1, U2af2, Unc13b, Usp30, Utp23, Vegfa, Wipi1, Zbtb34, Zc3h12a, Zfp14, Zfp335, Zfp445, Zgpat, Zmiz1, Zmynd11, ZNF7, Zp1
